Organism: Homo sapiens
Source: Harmonizome dataset GO Biological Process Annotations 2015
Set type: biological process

Genes (127):
- RGS9BP (regulator of G protein signaling 9 binding protein)
- MFAP4 (microfibril associated protein 4)
- GRK1 (G protein-coupled receptor kinase 1)
- FNTA (farnesyltransferase, CAAX box, subunit alpha)
- ATR (ATR checkpoint kinase)
- TP53 (tumor protein p53)
- HYAL1 (hyaluronidase 1)
- XRCC6 (X-ray repair cross complementing 6)
- CDKN1A (cyclin dependent kinase inhibitor 1A)
- TP73 (tumor protein p73)
- RAD51 (RAD51 recombinase)
- PPID (peptidylprolyl isomerase D)
- PDE6A (phosphodiesterase 6A)
- BCL2L1 (BCL2 like 1)
- GNB5 (G protein subunit beta 5)
- GUCA1C (guanylate cyclase activator 1C)
- ADIRF (adipogenesis regulatory factor)
- CYBA (cytochrome b-245 alpha chain)
- METAP2 (methionyl aminopeptidase 2)
- CRY2 (cryptochrome circadian regulator 2)
- ACTR5 (actin related protein 5)
- EGR1 (early growth response 1)
- SFRP2 (secreted frizzled related protein 2)
- STK11 (serine/threonine kinase 11)
- RHOB (ras homolog family member B)
- FIGNL1 (fidgetin like 1)
- GRB2 (growth factor receptor bound protein 2)
- USP28 (ubiquitin specific peptidase 28)
- HUS1 (HUS1 checkpoint clamp component)
- GADD45A (growth arrest and DNA damage inducible alpha)
- CNGB1 (cyclic nucleotide gated channel subunit beta 1)
- HYAL2 (hyaluronidase 2)
- RP1 (RP1 axonemal microtubule associated)
- RAD51AP1 (RAD51 associated protein 1)
- INO80 (INO80 complex ATPase subunit)
- PDE6B (phosphodiesterase 6B)
- YAP1 (Yes1 associated transcriptional regulator)
- SFRP1 (secreted frizzled related protein 1)
- CASP9 (caspase 9)
- RCVRN (recoverin)
- XRCC5 (X-ray repair cross complementing 5)
- SPIDR (scaffold protein involved in DNA repair)
- AQP1 (aquaporin 1 (Colton blood group))
- MYC (MYC proto-oncogene, bHLH transcription factor)
- MAPK14 (mitogen-activated protein kinase 14)
- NMT1 (N-myristoyltransferase 1)
- ITGB1 (integrin subunit beta 1)
- NIPBL (NIPBL cohesin loading factor)
- CLOCK (clock circadian regulator)
- PPEF1 (protein phosphatase with EF-hand domain 1)
- MME (membrane metalloendopeptidase)
- ECT2 (epithelial cell transforming 2)
- RGS9 (regulator of G protein signaling 9)
- SLC24A1 (solute carrier family 24 member 1)
- CRYAB (crystallin alpha B)
- NOX4 (NADPH oxidase 4)
- TP63 (tumor protein p63)
- YY1 (YY1 transcription factor)
- TP53INP1 (tumor protein p53 inducible nuclear protein 1)
- GUCY2F (guanylate cyclase 2F, retinal)
- CDC25A (cell division cycle 25A)
- GTF2H5 (general transcription factor IIH subunit 5)
- TMEM161A (transmembrane protein 161A)
- H2AC25 (H2A clustered histone 25)
- RHNO1 (RAD9-HUS1-RAD1 interacting nuclear orphan 1)
- INTS7 (integrator complex subunit 7)
- OPN4 (opsin 4)
- PCP2 (Purkinje cell protein 2)
- GUCA1B (guanylate cyclase activator 1B)
- ATM (ATM serine/threonine kinase)
- NEDD4 (NEDD4 E3 ubiquitin protein ligase)
- GNB1 (G protein subunit beta 1)
- AURKB (aurora kinase B)
- MC1R (melanocortin 1 receptor)
- TSPYL5 (TSPY like 5)
- PRKCA (protein kinase C alpha)
- RHO (rhodopsin)
- RAD1 (RAD1 checkpoint DNA exonuclease)
- NOC2L (NOC2 like nucleolar associated transcriptional repressor)
- TMEM109 (transmembrane protein 109)
- PBK (PDZ binding kinase)
- BLM (BLM RecQ like helicase)
- PTGS2 (prostaglandin-endoperoxide synthase 2)
- WRN (WRN RecQ like helicase)
- EEF1D (eukaryotic translation elongation factor 1 delta)
- GUCA1A (guanylate cyclase activator 1A)
- DDB1 (damage specific DNA binding protein 1)
- GNGT1 (G protein subunit gamma transducin 1)
- RUVBL2 (RuvB like AAA ATPase 2)
- GUCY2D (guanylate cyclase 2D, retinal)
- MAPK9 (mitogen-activated protein kinase 9)
- PDE6G (phosphodiesterase 6G)
- DDB2 (damage specific DNA binding protein 2)
- SWI5 (SWI5 homologous recombination repair protein)
- NFATC4 (nuclear factor of activated T cells 4)
- NET1 (neuroepithelial cell transforming 1)
- PIK3R1 (phosphoinositide-3-kinase regulatory subunit 1)
- USP47 (ubiquitin specific peptidase 47)
- NMT2 (N-myristoyltransferase 2)
- CRIP1 (cysteine rich protein 1)
- PTPRK (protein tyrosine phosphatase receptor type K)
- GNAT1 (G protein subunit alpha transducin 1)
- ELK1 (ETS transcription factor ELK1)
- RAD9A (RAD9 checkpoint clamp component A)
- CHEK1 (checkpoint kinase 1)
- TRIAP1 (TP53 regulated inhibitor of apoptosis 1)
- CRY1 (cryptochrome circadian regulator 1)
- XPC (XPC complex subunit, DNA damage recognition and repair factor)
- BAK1 (BCL2 antagonist/killer 1)
- TRPM1 (transient receptor potential cation channel subfamily M member 1)
- MDM2 (MDM2 proto-oncogene)
- CUL4B (cullin 4B)
- SIRT1 (sirtuin 1)
- DDIAS (DNA damage induced apoptosis suppressor)
- PRKCQ (protein kinase C theta)
- HYAL3 (hyaluronidase 3)
- CERS1 (ceramide synthase 1)
- IFI16 (interferon gamma inducible protein 16)
- SAG (S-antigen visual arrestin)
- METAP1 (methionyl aminopeptidase 1)
- RHBDD1 (rhomboid domain containing 1)
- SNAI2 (snail family transcriptional repressor 2)
- N4BP1 (NEDD4 binding protein 1)
- BAX (BCL2 associated X, apoptosis regulator)
- CNGA1 (cyclic nucleotide gated channel subunit alpha 1)
- TLK2 (tousled like kinase 2)
- MGMT (O-6-methylguanine-DNA methyltransferase)

Gene list: cellular response to radiation
Any process that results in a change in state or activity of a cell (in terms of movement, secretion, enzyme production, gene expression, etc.) as a result of an electromagnetic radiation stimulus. Electromagnetic radiation is a propagating wave in space with electric and magnetic components. These components oscillate at right angles to each other and to the direction of propagation. (Gene Ontology, GO_0071478)
Link: http://amigo.geneontology.org/amigo/term/GO:0071478
